Organism: Homo sapiens
Source: CellMarker 2.0
Tissue: Skin
Condition: normal

Marker genes (4):
- HBA2 (hemoglobin subunit alpha 2): experiment (PMID 33958582)
- HBB (hemoglobin subunit beta): experiment (PMID 33958582, 35013299)
- CD235ab: experiment (PMID 30179601)
- HBA1 (hemoglobin subunit alpha 1): experiment (PMID 33958582)

Cell type: Red blood cell (erythrocyte), Skin
Cell Ontology: CL:0000232
Papers: Lineage Identity and Location within the Dermis Determine the Function of Papillary and Reticular Fibroblasts in Human Skin. The Journal of investigative dermatology 2019 (PMID 30179601) | Single cell transcriptional zonation of human psoriasis skin identifies an alternative immunoregulatory axis conducted by skin resident cells. Cell death & disease 2021 (PMID 33958582) | Single cell transcriptomic landscape of diabetic foot ulcers. Nature communications 2022 (PMID 35013299)
